Organism: Homo sapiens
Source: Harmonizome dataset HMDB Metabolites of Enzymes
Set type: metabolite
Association: protein-metabolite associations by manual literature curation
Measurement: association by literature curation

Genes (108):
- PLCD3 (phospholipase C delta 3)
- PLPP1 (phospholipid phosphatase 1)
- STAC3 (SH3 and cysteine rich domain 3)
- PRKCZ (protein kinase C zeta)
- RAF1 (Raf-1 proto-oncogene, serine/threonine kinase)
- PLCD1 (phospholipase C delta 1)
- PNLIPRP2 (pancreatic lipase related protein 2 (gene/pseudogene))
- PLCB4 (phospholipase C beta 4)
- PITPNM1 (phosphatidylinositol transfer protein membrane associated 1)
- LIPE (lipase E, hormone sensitive type)
- ROCK2 (Rho associated coiled-coil containing protein kinase 2)
- PLCE1 (phospholipase C epsilon 1)
- DGAT1 (diacylglycerol O-acyltransferase 1)
- PLPP3 (phospholipid phosphatase 3)
- PLCH1 (phospholipase C eta 1)
- PRKCE (protein kinase C epsilon)
- CIT (citron rho-interacting serine/threonine kinase)
- DGKE (diacylglycerol kinase epsilon)
- DGKB (diacylglycerol kinase beta)
- MOGAT1 (monoacylglycerol O-acyltransferase 1)
- DGKK (diacylglycerol kinase kappa)
- PLCB1 (phospholipase C beta 1)
- CDS2 (CDP-diacylglycerol synthase 2)
- PRKCI (protein kinase C iota)
- PNPLA2 (patatin like domain 2, triacylglycerol lipase)
- RASGRP1 (RAS guanyl releasing protein 1)
- ROCK1 (Rho associated coiled-coil containing protein kinase 1)
- ARHGAP45 (Rho GTPase activating protein 45)
- SGMS1 (sphingomyelin synthase 1)
- DAGLA (diacylglycerol lipase alpha)
- LIPF (lipase F, gastric type)
- MOGAT2 (monoacylglycerol O-acyltransferase 2)
- VAV2 (vav guanine nucleotide exchange factor 2)
- PLEKHM3 (pleckstrin homology domain containing M3)
- PRKD3 (protein kinase D3)
- AKAP13 (A-kinase anchoring protein 13)
- DGKG (diacylglycerol kinase gamma)
- BRAF (B-Raf proto-oncogene, serine/threonine kinase)
- PNPLA3 (patatin like domain 3, 1-acylglycerol-3-phosphate O-acyltransferase)
- PLCB2 (phospholipase C beta 2)
- PNPLA4 (patatin like domain 4, phospholipase and triacylglycerol lipase)
- PNLIPRP3 (pancreatic lipase related protein 3)
- DEF8 (differentially expressed in FDCP 8 homolog)
- ARHGEF28 (Rho guanine nucleotide exchange factor 28)
- TNS2 (tensin 2)
- DGKQ (diacylglycerol kinase theta)
- DGKA (diacylglycerol kinase alpha)
- RASSF1 (Ras association domain family member 1)
- AWAT2 (acyl-CoA wax alcohol acyltransferase 2)
- GMIP (GEM interacting protein)
- GAL3ST1 (galactose-3-O-sulfotransferase 1)
- PRKCH (protein kinase C eta)
- DGKD (diacylglycerol kinase delta)
- PRKCB (protein kinase C beta)
- CDC42BPG (CDC42 binding protein kinase gamma)
- PLCG1 (phospholipase C gamma 1)
- PRKD2 (protein kinase D2)
- VAV3 (vav guanine nucleotide exchange factor 3)
- PLCH2 (phospholipase C eta 2)
- PRKCA (protein kinase C alpha)
- MYO9B (myosin IXB)
- CEL (carboxyl ester lipase)
- PNLIP (pancreatic lipase)
- PLCD4 (phospholipase C delta 4)
- PLEKHM1 (pleckstrin homology and RUN domain containing M1)
- CDIPT (CDP-diacylglycerol--inositol 3-phosphatidyltransferase)
- CHPT1 (choline phosphotransferase 1)
- PCYT1A (phosphate cytidylyltransferase 1A, choline)
- SLC27A1 (solute carrier family 27 member 1)
- DGAT2L6 (diacylglycerol O-acyltransferase 2 like 6)
- PLCB3 (phospholipase C beta 3)
- UNC13A (unc-13 homolog A)
- PGS1 (phosphatidylglycerophosphate synthase 1)
- UNC13B (unc-13 homolog B)
- DGKI (diacylglycerol kinase iota)
- PLCG2 (phospholipase C gamma 2)
- ARHGEF2 (Rho/Rac guanine nucleotide exchange factor 2)
- RAPGEF2 (Rap guanine nucleotide exchange factor 2)
- UNC13C (unc-13 homolog C)
- SGMS2 (sphingomyelin synthase 2)
- DGAT2 (diacylglycerol O-acyltransferase 2)
- DGKH (diacylglycerol kinase eta)
- LIPG (lipase G, endothelial type)
- LIPC (lipase C, hepatic type)
- CDC42BPB (CDC42 binding protein kinase beta)
- KSR1 (kinase suppressor of ras 1)
- MOGAT3 (monoacylglycerol O-acyltransferase 3)
- PLCZ1 (phospholipase C zeta 1)
- PLPP2 (phospholipid phosphatase 2)
- PRKD1 (protein kinase D1)
- RASGRP2 (RAS guanyl releasing protein 2)
- ARHGAP29 (Rho GTPase activating protein 29)
- AWAT1 (acyl-CoA wax alcohol acyltransferase 1)
- RASGRP4 (RAS guanyl releasing protein 4)
- DAGLB (diacylglycerol lipase beta)
- TRPC6 (transient receptor potential cation channel subfamily C member 6)
- CDC42BPA (CDC42 binding protein kinase alpha)
- TRPC7 (transient receptor potential cation channel subfamily C member 7)
- PRKCQ (protein kinase C theta)
- KSR2 (kinase suppressor of ras 2)
- PNLIPRP1 (pancreatic lipase related protein 1)
- AGK (acylglycerol kinase)
- PRKCG (protein kinase C gamma)
- ARAF (A-Raf proto-oncogene, serine/threonine kinase)
- CDS1 (CDP-diacylglycerol synthase 1)
- TRPC3 (transient receptor potential cation channel subfamily C member 3)
- LPL (lipoprotein lipase)
- PRKCD (protein kinase C delta)

Gene set: DG(15:0/0:0/16:1n7)
Link: http://www.hmdb.ca/metabolites/HMDB55988
